G58001LT
Homo sapiens, Enrichr library GlyGen Glycosylated Proteins 2022

Set type: proteins carrying a glycan
Resource: https://www.glygen.org/

Genes (82):
NID1 SORT1 CUTA CPD CLEC11A ANGPT2 BGN INSR MGAM SUGT1 YIPF3 LAMP2 COL6A2 SSC5D LAMC1 C9 MMRN1 NID2 PTPRC F12 COL12A1 ITIH4 ICAM2 TEK ELK4
GGT5 FN1 SDC1 EMCN ERP44 SERPING1 ITGA2B ANPEP KIAA0319L SFRP1 NRIP3 VCAN MUC1 TXNDC5 LRP2 CD164 FBLN2 VWF ASPH LTBP1 PLG PODXL AZGP1 SDC3 NOTCH4
PRELP ACE2 APOF IL6ST FBN1 F5 FMOD AMBP EPCAM KNG1 TNXB LAMP1 COL6A3 PRG4 CLIP1 ADGRF5 NUCB1 COL15A1 SLC5A1 AGRN ECM2 NOS3 ITIH2 HSPG2 PI16
COL18A1 IGF2 APP PRKCSH SPP1 STAB1 HPX
